Organism: Mus musculus
Source: Mouse Genome Informatics, Mammalian Phenotype annotations of single-gene genotypes

Genes whose perturbation gives this phenotype (1):
- Foxl1 (forkhead box L1): Foxl1<tm1Hfk>/Foxl1<tm1Hfk> PMID:16469829

Phenotype: ectopic Paneth cells
abnormal position of the large secretory cells containing coarse granules normally confined to the base of the crypts of Lieberkuhn in the small intestine
Identifier: MP:0014077
Synonyms: ectopic Davidoff cells; ectopic Paneth granule cells; mislocalized Paneth cells; Paneth cell ectopia
Parent terms: is a abnormal Paneth cell morphology
